# 8-hydroxy-2'-deoxyguanosine DNA binding

Organism: Bos taurus
Source: Gene Ontology annotations
Aspect: molecular function
Evidence codes: IEA electronic annotation

Binding to 8-hydroxy-2'-deoxyguanosine an oxidized purine residue found in damaged DNA.

Genes annotated directly (3):
- POT1 (protection of telomeres 1): enables, IEA
- BLM (BLM RecQ like helicase): enables, IEA
- WRN (WRN RecQ like helicase): enables, IEA

Identifier: GO:1905773
Parent terms: is a oxidized purine DNA binding
